# dilated cardiomyopathy 3B

Organism: Homo sapiens
Source: Rat Genome Database disease ontology annotations
Evidence codes: IAGP association of genotype and phenotype

A dilated cardiomyopathy that has material basis in mutation in the dystrophin (DMD) gene encoding dystrophin on chromosome Xp21.

Genes annotated directly (2):
- DMD (dystrophin): IAGP from ClinVar; IAGP from OMIM; IAGP from ClinVar PMID:11710958; 20 more
- LAMA4 (laminin subunit alpha 4): IAGP from ClinVar PMID:25741868

Identifier: DOID:0110461
Synonyms: CARDIOMYOPATHY, DILATED, X-LINKED; CMD3B; DMD-associated dilated cardiomyopathy; DMD-related dilated cardiomyopathy; XLCM; X-LINKED CARDIOMYOPATHIES
Parent terms: is a X-linked monogenic disease; is a dilated cardiomyopathy
